Organism: Macaca mulatta
Source: Gene Ontology annotations
Aspect: cellular component
Evidence codes: IEA electronic annotation

Genes annotated directly (3):
- CTNNB1 (catenin beta 1): part of, IEA
- TCF4 (transcription factor 4): part of, IEA
- TCF7L2 (transcription factor 7 like 2): part of, IEA

GO term: beta-catenin-TCF7L2 complex
A protein complex that contains beta-catenin and TCF7L2 (TCF4), binds to the TCF DNA motif within a promoter element, and is involved in the regulation of WNT target gene transcription.
Identifier: GO:0070369
Synonyms: beta-catenin-TCF4 complex
Parent terms: is a catenin-TCF7L2 complex; is a beta-catenin-TCF complex
